Kinase: MARK2 (microtubule affinity regulating kinase 2)
Species: Homo sapiens
Database: KEA3, PTMsigDB library
Content: substrates from PTMsigDB

Substrates (15):
KIF13B HDAC5 RAB11FIP2 RNF41 HDAC7 MARK2 FEZ1 MAPT ARHGEF2 PINK1 DLG4 UTRN BAIAP2 HDAC4 PARD3
